Osphranter rufus: curated Gene Ontology annotations
Source: UniProt-GOA
Evidence codes: ISS sequence or structural similarity

cytoplasm (cellular component, GO:0005737)
- CRYAA (Alpha-crystallin A chain): located in, ISS

extracellular region (cellular component, GO:0005576)
- CGA (Glycoprotein hormones alpha chain): located in, ISS

follicle-stimulating hormone complex (cellular component, GO:0016914)
- CGA: part of, ISS

mitochondrial inner membrane (cellular component, GO:0005743)
- MT-CYB (Cytochrome b): located in, ISS
- MT-ND1 (NADH-ubiquinone oxidoreductase chain 1): located in, ISS

nucleus (cellular component, GO:0005634)
- CRYAA: located in, ISS

sarcoplasm (cellular component, GO:0016528)
- MB (Myoglobin): located in, ISS

G protein-coupled receptor signaling pathway (biological process, GO:0007186)
- CGA: involved in, ISS

mitochondrial electron transport, NADH to ubiquinone (biological process, GO:0006120)
- MT-ND1: involved in, ISS

mitochondrial respiratory chain complex I assembly (biological process, GO:0032981)
- MT-ND1: involved in, ISS

positive regulation of steroid biosynthetic process (biological process, GO:0010893)
- CGA: involved in, ISS

regulation of signaling receptor activity (biological process, GO:0010469)
- CGA: involved in, ISS

removal of superoxide radicals (biological process, GO:0019430)
- MB: involved in, ISS

NADH dehydrogenase (ubiquinone) activity (molecular function, GO:0008137)
- MT-ND1: enables, ISS

follicle-stimulating hormone activity (molecular function, GO:0016913)
- CGA: enables, ISS

nitrite reductase activity (molecular function, GO:0098809)
- MB: enables, ISS

oxygen carrier activity (molecular function, GO:0005344)
- MB: enables, ISS

peroxidase activity (molecular function, GO:0004601)
- MB: enables, ISS

ubiquitin activating enzyme activity (molecular function, GO:0004839)
- UBE1Y (Ubiquitin-activating enzyme E1 Y): enables, ISS
